Gene set: H3K27me3_MEL cell line_mm9_3
Species: Mus musculus (genes given as human orthologs)
Database: Harmonizome dataset ENCODE Transcription Factor Binding Site Profiles
Set type: transcription factor binding site profile
Association: gene-transcription factor binding site profile associations by binding of transcription factor near transcription start site of gene in cell line
Measurement: transcription factor DNA-binding by ChIP-seq

Genes (1630):
A4GNT, ABCA5, ABCB1, ABCC3, ABCG5, ABCG8, ABHD15, ABHD3, ABI3BP, ABLIM1, ABLIM3, ABO, ABR, ACCSL, ACE3P, ACOT1, ACOX2, ACOXL, ACP7, ACSL6, ACSM3, ACTL6B, ACTL9, ACVR2B, ACVRL1,
ADAD1, ADAD2, ADAM2, ADCY8, ADD2, ADD3, ADGRA2, ADGRG5, ADH1A, ADH4, ADM, ADORA1, ADRA1D, ADRA2B, ADRB2, AEBP1, AFM, AGBL3, AGO4, AGPAT3, AGR3, AGTR1, AICDA, AIF1L, AIRE,
AKR1B10, ALDH1A2, ALDH1A3, ALDH1L1, ALDH3A1, ALDH3B1, ALDH5A1, ALDOB, ALOX12, ALOX12B, ALOX12P2, ALOX15, ALOX15B, ALOX5, ALPL, AMDHD1, AMOTL1, ANGPT4, ANKMY1, ANKRD44, ANKRD63, ANO10, ANTXR1, ANXA13, ANXA6,
AP1G1, AP3B2, APBA1, APH1B, APOBEC4, APOD, APOH, APPL2, AQP2, AQP4, AQP6, AREG, ARFIP1, ARG2, ARHGEF19, ARHGEF37, ARHGEF38, ARID3C, ARMC10, ARMC2, ARMCX1, ARMCX3, ARMCX6, ARPC5, ARR3,
ARSI, ART5, ASAP3, ASB2, ASB8, ASGR1, ASPNAT, ASZ1, ATCAY, ATP12A, ATP1A2, ATP1A4, ATP6V1C2, ATXN1, AVPR1B, AZGP1, AZIN2, B3GNT5, B4GALNT2, B4GALNT3, B4GALNT4, BAALC, BACE1, BACH2, BAHCC1,
BANF2, BAZ2B, BBS7, BCAN, BCO2, BEST3, BHLHA9, BICDL1, BIK, BIRC7, BLMH, BLVRB, BMAL1, BMI1, BMP10, BMP5, BMP8B, BPI, BPIFB1, BPIFC, BRAF, BRDT, BRWD1, BSN, BSND,
BST1, BTG4, BTN2A2, BTNL2, BTNL9, C10orf105, C10orf53, C11orf52, C11orf91, C11orf97, C16orf96, C17orf67, C17orf78, C1orf105, C1orf21, C1orf210, C1QTNF6, C1QTNF9, C2CD4D, C2orf68, C2orf80, C3orf80, C4orf17, C5AR1, C5orf47,
C6orf15, C6orf163, C7, C9, CA11, CA12, CA13, CA14, CABP2, CACNA1F, CACNA1G, CACNB3, CACNG7, CADM4, CALCOCO2, CALCRL, CALHM1, CALHM4, CAMK2A, CAMKV, CARD14, CASKIN1, CASQ1, CATSPERT, CAVIN1,
CBY2, CCDC102A, CCDC110, CCDC121, CCDC136, CCDC144BP, CCDC162P, CCDC172, CCDC182, CCDC184, CCDC187, CCDC30, CCDC33, CCDC40, CCDC42, CCDC69, CCDC70, CCDC73, CCDC80, CCDC81, CCDC89, CCK, CCL22, CCL26, CCL3,
CCL4, CCM2L, CCN5, CCR10, CCR6, CCR7, CCR9, CD109, CD14, CD160, CD177, CD207, CD300LF, CD3E, CD4, CD6, CD70, CD86, CDC42BPA, CDC42BPB, CDC42EP1, CDC42EP5, CDHR3, CDK15, CDKL1,
CDKL2, CDX2, CEBPA, CELF5, CELSR2, CEP112, CEP170B, CEP295NL, CERK, CES3, CES4A, CFAP144P1, CFAP206, CFAP263, CFAP276, CFAP65, CGN, CGNL1, CHI3L1, CHIT1, CHN1, CHRDL2, CHRNA1, CHRNA5, CHRNB2,
CHRNB4, CHRND, CHRNG, CHST3, CIB4, CIITA, CIMIP2C, CIMIP4, CIMIP7, CIROZ, CKAP4, CKM, CKMT2, CLCF1, CLCNKA, CLCNKB, CLDN19, CLDN3, CLEC1A, CLEC1B, CLEC2L, CLEC4F, CLEC7A, CLEC9A, CLINT1,
CLK3, CLPS, CLPSL2, CLSTN2, CMA1, CMTM4, CNEP1R1, CNIH3, CNKSR1, CNN1, CNNM2, CNPY1, CNRIP1, CNTN2, CNTNAP1, COL18A1, COL1A1, COL1A2, COL5A3, COL8A2, COLEC10, COLGALT2, COMMD3, COPZ2, CORO2A,
CORO2B, CPA2, CPA4, CPA5, CPD, CPLX3, CPN1, CPN2, CPNE5, CPNE6, CR2, CRABP1, CRACDL, CRYAB, CRYGB, CRYGN, CRYZL1, CSF1, CSF1R, CSHL1, CSPG4, CST6, CSTA, CTSG, CTSS,
CUEDC1, CWH43, CXCL1, CXCL11, CXCL16, CXCL2, CXCL8, CXCR5, CXXC5, CYGB, CYP11A1, CYP1A2, CYP2R1, CYP3A7, CYP4F12, CYRIA, CYS1, CYSLTR2, CYSTM1, DBH, DBN1, DCST1, DDO, DDR2, DEFB126,
DEFB128, DENND11, DHH, DHRS2, DIO1, DIPK1B, DLEC1, DLG1, DLL4, DLX3, DLX4, DMC1, DMKN, DNAAF11, DNAH11, DNAH2, DNAJC5G, DNASE2B, DNMT3B, DNMT3L, DNTT, DOCK3, DOCK4, DOK4, DOK7,
DPEP1, DPM3, DPPA3, DPYS, DPYSL5, DRAM1, DRC12, DRC7, DSP, DSTN, DTHD1, DUSP15, DUSP21, DUSP29, DUSP8, DYNC2LI1, DYNLL2, DYNLT3, EBI3, ECSCR, EDARADD, EFCAB3, EFHD1, EFHD2, EFNA1,
EFNA2, EFNA3, EFR3B, EFS, EGFLAM, EIF2AK4, EIF4A3, EIF4E1B, ELAPOR1, ELF5, ELK3, ELOVL7, EMCN, EMX2, EMX2OS, ENAM, ENHO, ENPP1, ENTHD1, ENTPD2, ENTPD8, EPB41L1, EPCIP, EPHX1, EPN3,
EPO, EPPIN, EPX, ERBB2, ERBB3, EREG, ERG, ESD, ESR2, ESRP2, ETNK2, ETNPPL, ETS1, EVA1C, EVPL, F5, F7, FA2H, FADS3, FADS6, FAIM2, FAM110C, FAM114A1, FAM131C, FAM171A2,
FAM171B, FAM186B, FAM217A, FAM222A, FAM227B, FAM50B, FAT2, FBLIM1, FBLN2, FBP1, FBXL13, FBXO15, FBXO16, FBXO25, FBXO27, FBXO34, FBXO40, FBXO43, FCN1, FCRL5, FCRL6, FER1L4, FEZ1, FFAR3, FGB,
FGF2, FGFR1, FGL1, FGR, FHDC1, FHOD1, FHOD3, FILIP1, FKBP6, FKBP9, FLYWCH2, FMNL1, FMNL3, FMO5, FMOD, FNDC10, FNDC11, FNDC4, FOLR1, FOS, FOXA3, FOXI1, FOXJ1, FOXN4, FOXO1,
FOXO6, FRK, FRMD5, FRMPD3, FSD1, FSD1L, FSHB, FUT1, FUT2, FUT2BP, FUT4, FXYD2, FZD2, FZD3, FZD4, GABRR1, GAL3ST4, GALM, GALNT15, GALNT16, GALP, GARIN1B, GARIN3, GARIN4, GARIN5B,
GAS2L2, GAST, GBP5, GBX1, GCGR, GCKR, GCM2, GCNT1, GCSAM, GDPD5, GHRH, GJA10, GJA5, GJA8, GJB1, GJC1, GJC3, GKN2, GLIPR1L2, GLIS1, GLIS2, GLT6D1, GMNC, GNAT1, GNB5,
GNE, GNGT1, GNL2, GP6, GPAM, GPAT3, GPLD1, GPR155, GPR162, GPR173, GPR20, GPR33, GPR35, GPR45, GPR61, GPR83, GPR87, GPRASP2, GPSM1, GPX5, GPX8, GRAP, GRB7, GRK1, GSDME,
GSTM2, GSTT4, GSX2, GTSF1, GUCY2D, GUCY2EP, GUCY2F, GXYLT2, GZMH, H1-9P, H2AC1, H2BC27P, H2BW2, HABP2, HABP4, HACD1, HCK, HCN2, HCRT, HCRTR1, HECTD2, HECW1, HELZ, HENMT1, HEPACAM,
HEPACAM2, HEPHL1, HES1, HES5, HEY2, HEYL, HIGD1C, HIPK2, HJV, HLA-A, HLA-DQA1, HLA-DRA, HM13, HMX3, HORMAD1, HOTAIR, HOXB1, HOXB2, HOXB3, HOXB5, HOXB6, HOXB8, HOXC11, HOXC12, HOXC13,
HOXD10, HOXD11, HOXD12, HP, HPCAL4, HPSE2, HSD17B3, HSPB2, HSPB3, HTR1D, HTR3A, HTR3B, HTR4, HUS1, IAPP, ICA1L, ICOSLG, ID3, IFIT1, IFIT3, IFITM1, IFNA1, IFNA2, IFNA4, IFNA5,
IFNA7, IFNB1, IFNL3, IFNLR1, IGDCC3, IGF1, IGF2BP2, IGF2R, IGFALS, IGFBP6, IGFBPL1, IGFN1, IGSF21, IGSF9, IHO1, IKZF3, IKZF4, IL10, IL10RA, IL11, IL12B, IL12RB2, IL15RA, IL17D, IL18,
IL18RAP, IL19, IL1R2, IL2, IL22, IL22RA1, IL24, IL27, IL31, IL33, IL5, INSRR, IQCF3, IQCF4P, IQCF6, IQSEC2, IRF1, IRF5, IRF6, ISLR2, ITGA6, ITGA7, ITGAD, ITGAM, ITK,
ITLN1, ITSN1, IZUMO1, IZUMO1R, JADE2, JAML, JCHAIN, JHY, JPH4, KAZALD1, KBTBD12, KCNE1, KCNE2, KCNE5, KCNG4, KCNH3, KCNH4, KCNH6, KCNIP3, KCNJ1, KCNJ9, KCNK16, KCNN3, KCNQ1, KCP,
KCTD19, KIRREL2, KLHDC8A, KLHL30, KLHL31, KLHL33, KLHL38, KLRG2, KREMEN1, KRT1, KRT10, KRT18, KRT20, KRT222, KRT24, KRT26, KRT27, KRT28, KRT72, KRT76, KRT77, KRT78, KRT8, KRT81, KRTAP10-4,
KRTAP10-7, KRTAP12-1, KRTAP12-2, KRTAP4-9, KRTAP5-4, KRTDAP, LAD1, LAMB2, LAMC3, LANCL3, LARP4, LATS2, LAX1, LCN10, LCN2, LCN8, LCN9, LCP1, LCTL, LDLRAD4, LEMD1, LEP, LGALS2, LGALSL, LGI3,
LHFPL2, LHFPL4, LHFPL5, LHX1, LHX4, LIAT1, LILRA5, LIMA1, LIN28B, LINGO1, LINGO4, LMNTD2, LMOD1, LMTK2, LMTK3, LNX1, LOC100129924, LOC100132146, LOC100507656, LOC100652824, LOC101928991, LOC152586, LOC730159, LONRF2, LOXL2,
LOXL3, LPL, LPO, LRP1, LRP11, LRRC15, LRRC17, LRRC23, LRRC32, LRRC36, LRRC3C, LRRC4B, LRRC63, LRRC71, LRRC72, LRRC74A, LRRN2, LTBP3, LYG1, LYG2, LYPD2, LYPD5, LYZ, LYZL6, LZTS1,
M1AP, MAG, MAGIX, MAJIN, MAK, MAN1A1, MANEAL, MAP2K6, MAP3K1, MAP3K20, MAP3K5, MAP3K8, MAP7, MAPK11, MAPK12, MAPRE3, MARCHF10, MARCHF4, MARK1, MAT1A, MATN2, MATN3, MATN4, MB, MBNL3,
MCAM, MCEMP1, MCHR1, MEDAG, MEI1, MEIOC, MEOX1, MERTK, MFF, MGAM, MGAT5B, MGLL, MGP, MICAL3, MID2, MIR129-1, MIR135B, MIR143, MIR145, MIR147A, MIR152, MIR193B, MIR199B, MIR200B, MIR203A,
MIR205, MIR208B, MIR31, MIR34A, MIR365B, MIR489, MIR574, MIR592, MIR653, MIR670, MIR802, MIR9-1, MLC1, MMD2, MMP1, MMP10, MMP13, MMP20, MMP25, MMP28, MMP3, MMP8, MMP9, MMRN1, MNX1,
MOBP, MOGAT2, MORC4, MORN3, MORN4, MOS, MOV10L1, MOXD1, MPL, MPO, MPZL2, MPZL3, MRFAP1, MRGPRG, MROH7, MRPL35, MS4A1, MS4A15, MSGN1, MSLN, MSRA, MSTN, MT4, MTHFD2L, MTSS1,
MUC20, MUC4, MUCL3, MYBPC1, MYCBPAP, MYH3, MYH6, MYH7, MYL2, MYLK, MYLK4, MYMK, MYO6, MYOC, MYOM3, MYOZ2, MYPN, NAALAD2, NACC2, NANOG, NAV2, NBEA, NCCRP1, NCKAP1, NCR1,
NDRG1, NDRG4, NECTIN3, NEO1, NES, NEU2, NEU4, NEURL1B, NEUROG2, NFIA, NGEF, NHERF2, NIPAL1, NIPAL4, NKAIN4, NKAPL, NKD2, NKX1-2, NKX2-5, NLN, NLRC5, NLRP12, NMNAT2, NMU, NNMT,
NOD1, NOS2, NOTCH4, NOTO, NOVA2, NPC1L1, NPHS1, NPPC, NPR1, NPR2, NR1H5P, NR1I2, NR4A3, NRG2, NRG4, NRIP2, NRL, NSG2, NT5C1A, NT5E, NTF4, NUAK1, NUGGC, NUPR2, NXF3,
NXPH4, NYNRIN, OAZ3, ODF1, OLFM2, OLR1, ONECUT3, OOEP, OOSP2, OPALIN, OR10AD1, OR10C1, OR10H3, OR10H5, OR10J1, OR10V1, OR11L1, OR13A1, OR13J1, OR1D2, OR1E2, OR1M1, OR2AK2, OR2AT4, OR2B11,
OR2B6, OR2K2, OR2S2, OR2T4, OR2T8, OR2W3, OR2Y1, OR4D1, OR4D11, OR4D2, OR51M1, OR52B4, OR52M1, OR5AU1, OR6B2, OR6B3, OR6K6, OR6S1, OR7C2, OR7E24, OSBP2, OTOF, OTOGL, OTOP2, OTOP3,
OTUD1, OTUD6B, OVOL2, P2RX3, P2RX6, P2RY12, P2RY13, P2RY2, P2RY6, P3H3, P4HA2, P4HA3, PALS2, PANX2, PAPOLG, PAQR5, PAQR8, PAX4, PBLD, PC, PCDH12, PCTP, PDCL2, PDE3B, PDE7B,
PDGFB, PDK4, PDLIM4, PDRG1, PDZD4, PDZD7, PDZK1, PEAR1, PEBP4, PECAM1, PECR, PEG10, PELI1, PELI3, PERP, PGBDF, PGC, PGPEP1L, PHLDB1, PHYHIP, PIGR, PIK3AP1, PIPOX, PITX3, PKD2L1,
PKP1, PKP3, PLA2G10, PLA2G4D, PLAU, PLCH1, PLD2, PLEKHH1, PLEKHH3, PLEKHM3, PLG, PLLP, PLPP6, PLXDC1, PM20D1, PNOC, PODNL1, POGLUT3, POM121L2, PON1, POSTN, POU1F1, POU2AF1, POU2AF3, POU2F3,
PPARA, PPARG, PPEF1, PPIL6, PPL, PPP1R13B, PPP1R14D, PPP1R26, PPP1R3C, PPP4R4, PRDM11, PRELP, PRICKLE3, PRKAG3, PRKCQ, PRKD3, PROCR, PROZ, PRPH, PRPH2, PRR5L, PRRG4, PRRT4, PRRX2, PRSS16,
PRSS21, PRSS22, PRSS27, PRSS35, PRSS36, PRSS37, PRSS54, PSCA, PSD2, PSTPIP1, PSTPIP2, PTCH2, PTCHD3, PTGDS, PTGER3, PTGIS, PTH1R, PTPN5, PTPRU, PTX4, PVALB, PYGO1, PYY, QRICH2, R3HDML,
RAB11FIP2, RAB15, RAB17, RAB31, RAB34, RADIL, RAPGEF3, RARG, RASGEF1A, RASGEF1C, RASIP1, RASL10A, RASL10B, RASL11A, RASL12, RASSF5, RBBP8NL, RBP4, RBPJL, RBPMS2, RD3, RDH16, RDH5, RDH8, RECK,
RFLNB, RGL1, RGL3, RGN, RGS10, RGS20, RGS22, RGS6, RHBDF1, RHBG, RHCG, RHOB, RHOU, RHOV, RIC8B, RIMKLB, RIMS4, RIN3, RLN1, RNASE11, RNASE13, RNASE2, RNF11, RNF112, RNF43,
ROBO4, ROPN1, ROS1, RP1, RPL11, RPRML, RTBDN, RTL5, RTL9, RTN4R, RTN4RL1, RTN4RL2, RUNDC3A, RXRA, S100A16, S100A5, S100A7A, S100A9, SAA1, SAA2, SACK1F, SALL2, SARDH, SARM1, SAXO1,
SAXO4, SBF2, SBK1, SBK2, SBSN, SCARA3, SCD5, SCIMP, SCML4, SCN2B, SCN4A, SCOC, SCRG1, SCTR, SCUBE2, SDC3, SDC4, SDR9C7, SEC14L3, SELE, SELP, SEMA3F, SEMA4C, SEMA4F, SEPTIN12,
SEPTIN14, SERINC2, SERP2, SERPINB10, SERPINB13, SERPINB5, SERPING1, SERPINH1, SESN3, SEZ6, SFTA2, SFTPB, SFTPC, SGCA, SGCE, SGK2, SGTB, SH2D2A, SH3BP5, SHANK1, SHBG, SHC4, SHISAL2A, SHISAL2B, SHROOM1,
SIAH3, SKAP1, SKIDA1, SLA, SLAMF9, SLC12A1, SLC13A2, SLC13A4, SLC14A1, SLC15A2, SLC16A5, SLC17A1, SLC17A2, SLC17A3, SLC17A7, SLC18B1, SLC22A17, SLC22A6, SLC24A1, SLC26A3, SLC26A5, SLC26A9, SLC28A1, SLC34A1, SLC35F2,
SLC36A2, SLC38A1, SLC38A3, SLC41A2, SLC44A3, SLC47A1, SLC47A2, SLC4A1, SLC4A10, SLC4A5, SLC4A8, SLC5A1, SLC5A2, SLC60A1, SLC6A13, SLC6A18, SLC6A20, SLC6A4, SLC7A4, SLC7A8, SLC9A5, SLC9A7, SLC9B1, SLC9B2, SLCO4A1,
SLFN12, SLIT1, SMAGP, SMARCD3, SMCO3, SMIM23, SMOX, SMPD2, SMPDL3B, SMURF1, SNAI2, SNORA47, SNPH, SNX24, SOCS1, SOSTDC1, SOWAHD, SOX10, SOX13, SOX18, SOX6, SP6, SPACA3, SPACA5, SPARC,
SPATA18, SPATA21, SPATA22, SPATA3, SPATA46, SPESP1, SPINK7, SPINT3, SPINT4, SPMIP2, SPMIP6, SPNS2, SPRY1, SPTBN4, SPZ1, SQOR, SRARP, SRC, SRCIN1, SRD5A2, SRRM3, SSTR3, ST3GAL6, STAC2, STAT5B,
STAU2, STK32C, STMND1, STOX1, STRA6, STRA8, STRC, STRIP2, STYK1, SULT2B1, SYCP1, SYDE1, SYK, SYMPK, SYN1, SYNC, SYNDIG1L, SYNE1, SYNPO, SYNPO2, SYNPO2L, SYPL2, SYT10, SYT13, SYTL4,
TAAR3P, TAAR5, TAAR6, TAAR8, TAAR9, TAC1, TACR2, TAF7L, TAFA2, TANC2, TBATA, TBC1D2, TBPL2, TBX10, TBX19, TBX21, TCEAL1, TCEAL7, TCF20, TDRD1, TDRD5, TDRKH, TECTA, TECTB, TEDDM1,
TEKT1, TENT5B, TET1, TEX12, TEX15, TEX56P, TFF2, TFF3, TG, TGM4, TGM5, TGM6, TGM7, TH, THEM5, THNSL2, THRA, TIE1, TIGD4, TIMP1, TIMP4, TIPARP, TLCD3A, TLCD3B, TLCD4,
TLDC2, TMEM100, TMEM119, TMEM121, TMEM121B, TMEM126B, TMEM130, TMEM151A, TMEM151B, TMEM154, TMEM158, TMEM169, TMEM182, TMEM215, TMEM252, TMEM255B, TMEM266, TMEM35A, TMEM39A, TMEM45A, TMEM52, TMEM63C, TMEM86A, TMEM92, TMIGD1,
TMOD2, TMPRSS6, TNFAIP6, TNFRSF1B, TNFSF4, TNNT2, TNRC6C, TOP6BL, TP53I11, TPD52L3, TPM2, TPSAB1, TPSB2, TRARG1, TREM1, TRHR, TRIM14, TRIM31, TRIM54, TRIM62, TRIM63, TRIM68, TRPC1, TRPV6, TSC22D1,
TSGA13, TSIX, TSKS, TSKU, TSLP, TSPAN12, TSPAN33, TTBK1, TTC23L, TTC24, TTC34, TTC8, TTC9, TTLL9, TTR, TUBA1A, TUBAL3, TXNDC8, UACA, UBL4B, UCN, UCN3, UGT1A10, UGT1A3, UGT3A1,
UPK3BL1, UPP1, URAD, URB1, USH1G, USP37, USP44, VANGL1, VAX2, VCAM1, VDR, VIP, VIT, VRTN, VSIG1, VSIG8, VTCN1, VTN, VWA5B2, WEE2, WFDC1, WFDC12, WFDC13, WFDC8, WNK3,
WNT8A, WNT8B, WNT9B, XIRP1, XKR7, XTBD1, XYLT2, YPEL1, ZAN, ZBTB16, ZBTB46, ZBTB8A, ZBTB8B, ZC3H13, ZDHHC22, ZFHX3, ZFYVE9, ZKSCAN4, ZMYND15, ZNF277, ZNF35, ZNF354C, ZNF395, ZNF467, ZNF541,
ZNF608, ZNF846, ZNF879, ZSCAN5B, ZSWIM6
